Disease: X-linked sideroblastic anemia with ataxia
Species: Saccharomyces cerevisiae S288C
Database: Alliance of Genome Resources disease annotations
Description: A sideroblastic anemia that is characterized by decreased production of hemoglobin and ataxia and has material basis in the mutation in the ABCB7 gene.
Identifier: DOID:0050554
Synonyms: ABCB7-RELATED CONDITION; Anemia, sideroblastic, spinocerebellar ataxia; ASAT; Pagon Bird Detter syndrome; SCAX6; sex-linked hypochromic sideroblastic anemia
Parent terms: is a X-linked recessive disease; is a sideroblastic anemia; is a Spinocerebellar Ataxias
Evidence codes: IEA electronic annotation; IMP mutant phenotype; ISS sequence or structural similarity

Associated genes (1):
- ATM1 (ATP-binding cassette Fe/S cluster precursor transporter ATM1): implicated via orthology, IEA based on ABCB7 (Hsa); IEA based on ABCB7 (Hsa), abtm-1 (Cel) | implicated, IMP PMID:34936443; ISS based on ABCB7 (Hsa) PMID:34936443
